Organism: Rattus norvegicus
Source: TransmiR v3, literature

Activated microRNAs (2):
- rno-mir-122: PMID 24388909
- rno-mir-134: PC12, ChIP, Luciferase reporter assay; PMID 32814091

Transcription factor: Cebpa (CCAAT/enhancer binding protein alpha)
